Hyperapobetalipoproteinemia
Homo sapiens, Rat Genome Database disease ontology annotations

Identifier: DOID:9005911
Parent terms: is a Hyperlipoproteinemia Type II
Evidence codes: IAGP association of genotype and phenotype

Genes annotated directly (2):
- LPL (lipoprotein lipase): IAGP from ClinVar PMID:25741868
- PPARA (peroxisome proliferator activated receptor alpha): IAGP from ClinVar
